GO0045823 positive regulation of heart contraction
Rattus norvegicus, miEAA, miRWalk GO mature

microRNAs (2):
rno-miR-1-3p, rno-miR-133a-3p
